Gene list: Captan
Species: Homo sapiens
Database: Harmonizome dataset CTD Gene-Chemical Interactions
Description: A dicarboximide that is 3a,4,7,7a-tetrahydrophthalimide in which the hydrogen attached to the nitrogen is replaced by a trichloromethyl group. A non-systemic fungicide introduced in the 1950s, it is widely used for the control of fungal diseases in fruits, vegetables, and ornamental crops. (Chemical Entities of Biological Interest Ontology, CHEBI_34608)
Link: http://ctdbase.org/detail.go?type=chem&acc=D002215
Set type: chemical
Association: gene-chemical associations by manual literature curation
Measurement: association by literature curation

Genes (9):
AKT1, NR1I2, CCND1, GSK3B, GSTP1, MYC, TOP2A, PTK2B, ESR1
